CGP 35348
Homo sapiens, Probes & Drugs

Targets (9):
- CYP1A2 (cytochrome P450 family 1 subfamily A member 2): biochemical pActivity 4.6
- GABBR1 (gamma-aminobutyric acid type B receptor subunit 1): antagonist; biochemical pActivity 4.57
- GABBR2 (gamma-aminobutyric acid type B receptor subunit 2): antagonist; biochemical pActivity 5.6
- KCTD12 (potassium channel tetramerization domain containing 12): antagonist; biochemical pActivity 4.4
- KCTD16 (potassium channel tetramerization domain containing 16): antagonist; biochemical pActivity 4.4
- KCTD8 (potassium channel tetramerization domain containing 8): antagonist; biochemical pActivity 4.4
- KMT2A (lysine methyltransferase 2A): biochemical pActivity 4.4
- LEF: biochemical pActivity 6.9
- MEN1 (menin 1): biochemical pActivity 4.4
